GO term: protein lysine deacetylase activity
Species: Sus scrofa
Database: Gene Ontology annotations
Description: Catalysis of the reaction: Removal of an acetyl group from a lysine residue in a protein.
Identifier: GO:0033558
Synonyms: protein deacetylase activity
Parent terms: is a deacetylase activity; is a catalytic activity, acting on a protein
Child terms with annotated genes: histone deacetylase activity (21); tubulin deacetylase activity (2)
Aspect: molecular function
Evidence codes: IEA electronic annotation

Genes annotated directly: enables, IEA (10):
HDAC1, HDAC10, HDAC2, HDAC3, HDAC4, HDAC5, HDAC6, HDAC9, SIRT2, SIRT3

Further genes annotated to more specific terms (11):
HDAC8 SIRT4 SIRT6 MTA2 MIER2 SIRT5 MIER1 HDAC11 SIRT1 SIRT7 HDAC7
